# (2E,6E)-farnesyl diphosphate synthase activity

Organism: Dictyostelium discoideum
Source: Gene Ontology annotations
Aspect: molecular function
Evidence codes: IBA biological aspect of ancestor; IEA electronic annotation; ISS sequence or structural similarity

Catalysis of the reaction: (2E)-geranyl diphosphate + isopentenyl diphosphate = (2E,6E)-farnesyl diphosphate + diphosphate.

Genes annotated directly (4):
- DDB_G0268742 (hypothetical protein): enables, IEA; IBA
- DDB_G0278823 (hypothetical protein): enables, IEA; IBA
- fps (FDP synthase): enables, IEA; IBA; ISS PMID:10804029
- ggps1 (geranylgeranyl diphosphate synthase 1): enables, IEA; ISS

Identifier: GO:0004337
Synonyms: farnesyl diphosphate synthase activity; farnesyl pyrophosphate synthetase activity; farnesyl-diphosphate synthase activity; geranyltranstransferase activity
Parent terms: is a prenyl diphosphate synthase activity
